Organism: Homo sapiens
Source: TargetScanHuman 8.0
Method: default predictions from seed matches in 3' UTRs; a lower score predicts stronger repression

Cumulative weighted context++ score -0.4 or lower (16):
- MFRP (membrane frizzled-related protein)
- NCOR2 (nuclear receptor corepressor 2)
- FBXO28 (F-box protein 28)
- ALDH4A1 (aldehyde dehydrogenase 4 family member A1)
- SLC25A22 (solute carrier family 25 member 22)
- ZNF740 (zinc finger protein 740)
- REEP5 (receptor accessory protein 5)
- SIDT2 (SID1 transmembrane family member 2)
- CRTC1 (CREB regulated transcription coactivator 1)
- STC2 (stanniocalcin 2)
- EPB41L5 (erythrocyte membrane protein band 4.1 like 5)
- NUS1 (NUS1 dehydrodolichyl diphosphate synthase subunit)
- HAND2 (heart and neural crest derivatives expressed 2)
- SF1 (splicing factor 1)
- PLPP3 (phospholipid phosphatase 3)
- ZNF865 (zinc finger protein 865)

Score from -0.4 to -0.2 (10):
FCRLB, CARM1, TNRC6B, ST20-AS1, HIF1AN, NFIC, CRISPLD2, CBX6, MLEC, NOL4L

Score weaker than -0.2, or not scored (3):
AGO2, DBNL, ZIC4

microRNA family: miR-184 (seed GGACGGA)
Members: hsa-miR-184 UGGACGGAGAACUGAUAAGGGU
